Organism: Homo sapiens
Source: TransmiR v3, ChIP-seq

Level 1: binding at a predicted promoter (1):
- hsa-mir-663a

Transcription factor: TEX10 (testis expressed 10)
